# Semliki Forest virus Nonstructural protein nsP4

Organism: Homo sapiens
Source: Enrichr library Virus-Host PPI P-HIPSTer 2020
Set type: human proteins that interact, or are predicted to interact, with a virus or viral protein
Resource: http://phipster.org/

Genes (34):
- NPM1 (nucleophosmin 1)
- G3BP1 (G3BP stress granule assembly factor 1)
- BAG3 (BAG cochaperone 3)
- CDK2 (cyclin dependent kinase 2)
- CD8A (CD8 subunit alpha)
- YWHAZ (tyrosine 3-monooxygenase/tryptophan 5-monooxygenase activation protein zeta)
- RBL2 (RB transcriptional corepressor like 2)
- ELAVL1 (ELAV like RNA binding protein 1)
- APP (amyloid beta precursor protein)
- FN1 (fibronectin 1)
- EGFR (epidermal growth factor receptor)
- BRCA1 (BRCA1 DNA repair associated)
- STAT3 (signal transducer and activator of transcription 3)
- G3BP2 (G3BP stress granule assembly factor 2)
- STAT1 (signal transducer and activator of transcription 1)
- TRIB3 (tribbles pseudokinase 3)
- SRC (SRC proto-oncogene, non-receptor tyrosine kinase)
- SFN (stratifin)
- TP53 (tumor protein p53)
- YWHAQ (tyrosine 3-monooxygenase/tryptophan 5-monooxygenase activation protein theta)
- VARS1 (valyl-tRNA synthetase 1)
- RB1 (RB transcriptional corepressor 1)
- GRB2 (growth factor receptor bound protein 2)
- EP300 (EP300 lysine acetyltransferase)
- YWHAH (tyrosine 3-monooxygenase/tryptophan 5-monooxygenase activation protein eta)
- SQSTM1 (sequestosome 1)
- GSK3B (glycogen synthase kinase 3 beta)
- ATM (ATM serine/threonine kinase)
- MAP3K2 (mitogen-activated protein kinase kinase kinase 2)
- YWHAE (tyrosine 3-monooxygenase/tryptophan 5-monooxygenase activation protein epsilon)
- YWHAG (tyrosine 3-monooxygenase/tryptophan 5-monooxygenase activation protein gamma)
- YWHAB (tyrosine 3-monooxygenase/tryptophan 5-monooxygenase activation protein beta)
- CUL1 (cullin 1)
- RBL1 (RB transcriptional corepressor like 1)
